Organism: Pseudomonas aeruginosa PAO1
Source: Gene Ontology annotations
Aspect: molecular function
Evidence codes: IBA biological aspect of ancestor; IEA electronic annotation; ISS sequence or structural similarity

Genes annotated directly (2):
- PA1752: enables, IEA
- panE: enables, IEA; ISS; IBA

GO term: 2-dehydropantoate 2-reductase activity
Catalysis of the reaction: (R)-pantoate + NADP+ = 2-dehydropantoate + H+ + NADPH.
Identifier: GO:0008677
Parent terms: is a oxidoreductase activity, acting on the CH-OH group of donors, NAD or NADP as acceptor
